Organism: Homo sapiens
Source: GTRD 20.06 (part 2 of 4)
Method: at least one ChIP-seq meta-cluster of the factor in the promoter, -1000 to +100 bp from the transcription start site

Bound genes, continued:
MRPL16, ZMYND19, C1orf74, C4orf36, EPS15, ENSG00000257839, DYNLL2-DT, REPS1, CNTNAP2, RPL29, SPSB1, ESD, APBA1, SLC22A4, RPL4, PPP1R13B, MAP3K5, PLEKHH2, DBN1, OTOA, MARCHF4, TSNAXIP1, CAAP1, SNORD101, CASKIN2,
ZNF271P, ZSCAN31, SSR1, AP002478.2, OSER1, CAPZA2, FOXQ1, PAF1, MSH6, RARS1, HMBS, ENSG00000178081, LOC105369167, RXYLT1, HIVEP1, CENPU, TAF5L, AC026691.1, ENSG00000279879, BCAM, SNAI2, ZC3H7A, ZWILCH, SCAMP5, STMP1,
TGFBR3, ESYT3, GID8, COQ4, MIR4733, RRAGC-DT, HACD3, AAK1, RNU6-883P, MCMBP, RNF114, IFNAR1, PGBD2, AMBRA1, TMEM65, ERI2, SNX13, DLK1, ROCK2, BLTP3A, THUMPD1, FBXW7, Z94721.1, ENSG00000258653, GCAT,
SUPV3L1, LEO1, ZCCHC4, TCIRG1, LEMD1-DT, YBEY, ENSG00000258539, MED7, PLD6, LINC01128, TUBB4B, IER3IP1, KBTBD2, RTTN, CDR2L, TMX2, TUT4, ATPSCKMT, ZNF436, THAP1, IGF2BP2, ZMAT5, NLE1, CHP1, CALM1,
NBEAL1, AC022146.2, EXOSC7, GXYLT1, DET1, NDUFAF4, SDHB, AGK, MTHFD1L, ENSG00000225138, SHARPIN, ENSG00000260714, PKD1P6, BAX, OSGEP, SMARCE1, SIRT5, CEPT1, DENND2D, DEPDC1, ENSG00000278050, TTC4, LOC124900339, SLC30A5, ENSG00000115239,
TMEM14A, FANCA, CHTOP, ZNF341-AS1, PDGFC, ZBTB38, JOSD1, STRIP2, AC026401.1, MDM2, SAP30-DT, SBDS, WDFY1, IDH1-AS1, DRC9, SORBS1, NR1D2, ZBED8, LINC01145, FAM107B, HYPK, RHBDD2, ENSG00000243024, NEUROD4, TBC1D8-AS1,
YAE1, ZNF91, MICAL1, NELFE, ENSG00000280357, SERHL2, ENSG00000272562, UFL1, GDNF, GRB7, BFAR, ATP5MJ, ENSG00000259130, RHOBTB2, SPATA13, RAB17-DT, ENSG00000260742, SMU1, WWP2, ALDH7A1, DNAAF4, MAP3K14, PEX10, NPDC1, F11,
TTC38, CUL9, AC079305.1, LINC01451, PTS, SLCO3A1, LRRC37A5P, ENSG00000283352, ACYP2, FPR1, RFX1, BIVM, ANG, CDK7, NARS1, VPS9D1, TPD52L1, RHOT1, ENSG00000263627, GDF11, FUT6, LSS, APRT, LAMP2, DLG5,
PCF11, MDM4, CTXN2, ENSG00000225850, LINC00937, ARFGAP2, ENSG00000227540, ABRAXAS2, TOMM5, CCNJ, PPM1N, SPMIP6, COXFA4, ZNF23, RAB8A, NFKBIA, ENSG00000237021, AC022144.1, KCTD8, DVL1, ARHGAP45, PHYHIP, TUBB8, COMMD10, PHYHIPL,
WDR7, TSSK3, PRDX3, RAB4A-AS1, GSX1, AMN1, CUL7, AKR1A1, CHD3, NPPA-AS1, TMEM183A, JMJD7-PLA2G4B, BICDL1, G6PD, CLN8-AS1, ENSG00000260430, LRIF1, ORMDL3, ELP6, TMTC2, GTF2F2, WBP1, ALPL, RAB40B, DDX46,
PIEZO1, AC068205.2, EZR, SZT2, CYTH2, FAHD1, PIP4P2, MAGI2-AS3, DBT, CCDC137, SLCO2A1, CPD, CYB561D1, NCBP2AS2, PRXL2A, NIP7, DNTTIP1, CCNK, AC012615.4, CRBN, GZF1, FIGNL1, RCC2, JRKL, SPAG9,
KHDRBS3, CCNL1, AL442128.2, CX3CL1, IARS1, TRAPPC11, VPS51, BCAR3, ZNF639, ZDHHC13, SND1, VPS33A, CMPK2, EMC9, TVP23B, S100PBP, ENSG00000124224, CHCHD1, PPA1, RC3H1-DT, LEPROT, RNF10, ZNF558, RNF19A, RN7SL784P,
NCAPD2, PPP1R10, OVOS2P, RHEBL1, MAN2C1, EXOSC8, SMC3, ENSG00000255585, GUCD1, AC016831.1, VRTN, PLEKHG5, CRIM1-DT, PDCD2L, PGRMC2, HMGCS1, ATP5PF, CALML4, MED13L, UBE2E1, RTN2, LINC01990, ENSG00000275406, TSPAN6, ENSG00000279446,
WDR37, MIR5707, PBK, SECISBP2, PCDHB8, RAB13, MCOLN1, AC120024.1, NPHP3-ACAD11, NEPRO-AS1, YAF2, ENSG00000260498, POMGNT1, KNOP1, PUSL1, DLX1, CENPT, KLHL5, ZNF76, TMEM242, ENSG00000235214, MED23, MIR4453HG, LOC124901582, NFKBIL1,
SRRM2, DNAJB5-DT, RAD52, CXCL8, CNOT12, KLHDC10, CEP295, CUL4A, AC103952.1, NRM, PTCD1, SNAP47, MAP1B, NCOA4, ENSG00000150526, DAB2, MBD3L1, JTB-DT, ENSG00000264488, ENSG00000213888, ACAA1, PIM1, BTG1, ZNF324B, SLC2A4RG,
ORMDL2, ENSG00000236617, RNF130, TACC3, MTHFD1, CIAO2B, AC099343.2, TMED2, RNA5SP60, MSANTD3, GASK1B, AL034548.1, PRRT1B, SPATA6, LOC105378289, HAPLN4, TMEM191B, TFCP2, SLC12A2, MYEF2, TET1, RTBDN-AS1, DYRK4, ZNF593, AC023790.2,
DECR1, VPS4A, LATS2, CNBP, SARAF, ENSG00000263020, TENT5A, VPS26C, PACRG, CHCHD3, RFC1, NDUFAF6, GEMIN5, ABCA2, DCXR-DT, SIRT6, EPM2A-DT, EPDR1, C11orf24, AC053503.5, DGCR8, PROM1, PLEKHB1, PRKAA1, C19orf12,
AKAP1-DT, HPS5, PIN1-DT, CCL16, SEPTIN11, SSUH2, C11orf71, CAB39, RASSF5, ENSG00000261439, AC008395.1, ENSG00000255439, ZKSCAN2-DT, HLX-AS1, GPR137C, TNFSF9, LOC645967, ENSG00000261029, KCNA7, MED28, LARGE1-AS1, TMEM126A, PRPF19, VPS45, ENSG00000276805,
ADCK1, NDC1, USP33, ENSG00000227492, MGRN1, ADCY4, SAT2, ITGB2, COPS7B, ENSG00000245059, RBM26, ITPR1, SNX21, C1RL-AS1, SYPL1, IQCK, SLC66A1, FUT4, IL18, SRPK1, GFM1, TNFAIP2, EEF1A1P45, MIR3189, AOX1,
ENSG00000282827, AL121583.1, TMEM25, RPL9P14, SUGT1, AC137579.1, AC006449.6, CLNS1A, XPR1, SCAMP4, PIP5K1C, PPARG, NCSTN, AC009720.1, VASP, C12orf76, MAP1LC3B, ZNF493, DNAJB9, LRRC75B, RGS6, NECAP1, BLOC1S1, SKOR1-AS1, ENSG00000259319,
CTSB, MIR3678, C9orf78, TESC, QNG1, PAXBP1-AS1, TRPC7, RYK, ANO6, EAF1, IGSF8, MKLN1, MTLN, ENSG00000260249, CYP8B1, ENSG00000231304, EOLA1, BRPF3, ZNF780A, MPND, UROD, MIR9-3HG, CENPB, ENSG00000272931, SSBP3,
NCOA1, ENSG00000254929, EXOC2, AC114803.1, ANKRD46, SRA1, NDUFV1-DT, LRRC46, TCEAL4, AP1B1, TBC1D13, SYNGR2, PCBP1-AS1, SYT4, TPCN2, ZNF252P-AS1, ELF3, MB21D2, SIDT2, PIR, RSPH3, LTAP1, GORAB-AS1, MISP3, NARF,
ATXN3, DAZAP1, BAG5, CLTA, BCL2L11, RGPD8, ADAMTS6, MYL12B, SLC20A1, ATF7IP2, DR1, CCDC28A-AS1, MPHOSPH10, SORBS3, AC010487.3, NFATC2IP, ZHX1-C8orf76, POFUT1, GANC, MAPT-IT1, ZNF587B, RBM8A, LGI4, MXRA7, STIP1,
AC133550.2, ENSG00000273674, LOC101928450, SCOC, WWP1-AS1, TBC1D16, LOC124900217, AC025162.2, DHRS3, SRRD, ZNF25-DT, ZBTB7B, MCU, KLF5, POLR2B, SLC6A8, TOR3A, RESF1, RBM22, CYP4F12, PPFIBP2, LMAN2, POLR2M, LOC105370645, ATM,
NIPAL3, DDX19B, ENTPD8, ENSG00000245958, LINC02226, CHRDL2, LINC00240, G3BP2, POGZ, MGST2, CSE1L-DT, LINC00853, TNS1, NDUFS2, TCF12, ZNF227, CXXC5-AS1, DHX8, SPTB, KRTAP9-6, VPS13D, GRB2, ENSG00000235042, LOC102724220, ANP32E,
RRP7BP, SH3BGRL2, C1orf52, MRPS2, UBA52, BACE1, FBXO36, VPS13B, ENSG00000224418, ENSG00000259738, WASHC5, LRAT, ENSG00000260342, SCN1B, AC019080.5, H2BC17, TMEM87B, AC091212.1, C7orf25, ENSG00000280129, TAF1, DORIP1, AC008760.2, ENSG00000226314, RORA-AS1,
PIGB, ARHGEF3, CUL4B, GPSM2, AC135050.5, NDUFAF1, CHD1, AL355472.2, PRPF39, GLUD1, SLC2A4, TARDBP, ILKAP, SIRT3, C22orf23, ATL2, TRIM39, ABCB8, SNORA50C, CDRT15P3, ENSG00000261884, PNPLA8, TIRAP, NALF2, AMZ2P1,
ENSG00000275559, RBPMS, TNK1, SLC16A6, SCG3, KLHL12, KRCC1, AC008735.2, RSAD1, CD72, SIRT1, CRTC3-AS1, CMC1, PRO1804, LONP2, PLEKHA4, COX6B1P6, MYH9, PHF6, TM7SF2, PGBD5, AC114401.1, WASL-DT, TMEM18-DT, ACOX2,
EIF2AK2, ZNF768, ENSG00000234350, SNX4, RAB24, FAM20A, L3MBTL3, ATAD3B, SLC47A1, RBM38, IFITM2, ENSG00000271784, LOC124904048, CCNE1, ERFE, ARFRP1, EPB41L4B, HSDL1, CAMK2N2, STEAP1, SYTL1, RPL11, HMGXB3, ACTL6B, AC010894.3,
CYP17A1, FHIP1A-DT, ZBTB11-AS1, MC3R, SOX2-OT, PRELID3A, PLPP6, ENSG00000254860, AL592402.1, ABI2, CHD6, SHMT1, LYPLAL1-DT, NCDN, DRAM1, CDADC1, EEIG1, SAP18, NRDC, POLD1, MIF4GD-DT, CCDC144A, SDF2, MOB4, NKAIN1,
DNAAF8, LOC100128362, ATP2B1, ATRN, PSORS1C1, GINM1, LOC100507053, EPHB4, SEMA3D, ENSG00000230570, POLR1B, HNF1B, SETD2, ENSG00000225640, MANEAL, AC026471.4, ZNF624, RAMP1, AL109933.1, PPP6R3, TAF1D, NBPF19, GSN, BBOX1, LRRC71,
ZNF354A, UBE2C, SPG11, ZBTB20-AS4, ASCC1, TMEM181, ENSG00000204709, TNIP1, SLC33A2, RNU1-6P, MIXL1, HOMEZ, ZNF675, MRPL9, TSPAN14, SPCS3-AS1, ZMYM3, SLC9B2, EIF2B3, ZNF71, OST4, ACBD4, PITPNC1, AC011445.2, ENSG00000276609,
OSMR, PHC2, LINC01322, ASB6, AC007250.1, CREBL2, RGS5, ST6GALNAC2, MLLT6, TMEM230, PTBP2, HDAC4, USP22, AC009309.1, ENSG00000272384, RFXANK, ZNF501, LINC02542, HCG18, ENSG00000260274, FAM222A-AS1, MED29, Z82244.2, TMEM70, MRPL32,
MTPAP, LIG4, LINC00485, ENSG00000257135, ERBIN, ENSG00000224467, BAMBI, DUSP23, TOLLIP, HYOU1, VPS18, ATP6V1H, PCCA, KDM3B, DSEL-AS1, CCDC125, DPYSL2, R3HCC1L, CCDC92, ENSG00000226864, NDUFC1, LIPA, COQ6, PHKG2, ESYT2,
LYL1, AL512604.3, SPIN1, ZNF24, IL17D, SEC22A, TINF2, Z97653.1, ADAMTSL2, KIF27, SFXN3, SPRTN, UBE2E3, THAP6, AP001453.1, ATXN2L, TEDC2-AS1, ENSG00000265008, SNAP23, EIF3E, PIK3C3, CIMIP2B, CLK2, ZDHHC7, UBFD1,
COQ10A, H4C2, AC114956.3, PRRC2B, STX5-DT, SRPK2, VPS28, PROSER3, UQCC6, AC005537.1, ENSG00000279244, ZFP69, USP4, METTL15, SMOC1, RCC1L, PDHA1, H3C6, FRG1JP, ROCK1P1, ENSG00000262099, ZNF529-AS1, MRPL12, ENSG00000226900, RCC1,
CDC73, PLK2, AKAP9, DUSP9, KHDRBS1, RPS19, FLII, PTPA, AC005224.1, LIN28B-AS1, ENSG00000279742, GLCE, CEBPA, C9orf43, PRKCSH, TGFB3, RAB5A, H2BC5, LOC388282, EPS8L1, AL513320.1, FBXL3, POLE4, ERMAP, LIN54,
ENSG00000277112, FAXC, ZNF143-AS1, GCLC, RAD23B, AC006157.1, MCCC2, NDUFS7, ENSG00000226419, THYN1, ZMAT3, MLF1-DT, GPHRA, HOOK2, RASAL2, NDUFS4, LRPPRC, PSMA7, AHI1, PUF60, SLC25A35, MARCHF9, ATP5F1B, CTH, CAPG,
TBC1D22A, AC008403.3, AC025048.1, ARID4A, DMWD, ZNF431, MYH7B, GNPNAT1, USP2-AS1, SNRPF, NFIL3, ACOT7, SYMPK, IDH3B, ENSG00000260233, TMA16, GOT2, HERPUD2, ENSG00000228791, ZSWIM9, POLG, GREB1, CA13, JAG1, RNASEH2C,
CCDC138, TMEM129, AC138932.2, SCARNA13, LRRC8E, SMURF2, CSNK1D, MTARC2, HEBP2, HNRNPA2B1, ENSG00000267280, ACSL6-AS1, ACP6, LOC100130612, TYRO3, ARHGAP31-AS1, YIPF3, FCHSD2, CKAP5, LNCATV, VAMP8, ARL4D, C16orf46, CFAP206, DRC10,
MRPS18B, YPEL3-DT, NR2F2, AL359182.1, TENT5B, PDCD4, CROCCP2, NCKAP1, FCHO2, JARID2-AS1, DBR1, EIF2AK3-DT, ENSG00000257921, TAT-AS1, CD300LG, LINC00466, PSPH, AJUBA, SLF2, ZNF688, ENSG00000245552, COL18A1, AL049780.2, TMEM278, CHUK,
AC020891.2, GTPBP4, PDLIM1, AUNIP, OXSR1, NDFIP2-AS1, CDV3, COMMD7, GAPDH, DCP1A, LOH12CR2, RAP2A, RPS6KA4, ENSG00000228274, PYROXD2, MMD, HNF1A, AZI2, ZFP36, GSE1, KDM5B, EIF3F, AC004895.1, FLOT1, LCLAT1,
SLC38A2, ARMH4, ENOPH1, PANX1, PGAP2, TDRKH, SSBP1, ZNF318, AC069213.1, NOL10, KCMF1, CADPS2, TYMP, RCL1, ALAD, HADHB, B4GALT6, SNORD60, SLC25A25, AHI1-DT, SP7, ENSG00000228327, ENSG00000225813, VCPKMT, CXCL2,
TRIM37, CPB2, C8orf88, AC242988.1, MACROD1, NUP133, TRIM15, AC117394.2, RAB11FIP1, PDE4D-AS1, GPR176, AC073314.1, CCND3, QRICH1, HIGD1A, CPN2, PCGF3-AS1, MLEC, RRAS2, ZNHIT6, FAM222A, DYNLT2, MANEA-DT, SH3GLB2, FAM53A,
MRFAP1, LEF1-AS1, R3HDM2-DT, RACK1, ZNF721, AP001062.2, AC245014.3, TRIP12, COMT, UBE2G2, BCORL1, OTUD6B-AS1, FASN, MRPS18C, SENP8, ENSG00000231770, HIBADH, NHSL1, ESRRA, SEMA3F, PHAF1, TCF3, PLS1, FZD1, ARMC5,
FIGN, AC233992.3, DDX11L10, CD22, ARMH3, TBKBP1, XPA, ATG5, QRSL1, HIC1, YAP1-DT, PSMD13, MSL2, KANSL1-AS1, RPS7, MIB2, FAM217B, DNTTIP2, SLC35F3, NPHP3, SMPD4, SCAT1, TRDMT1, DKK1, STARD3NL,
TF, LINC02259, ENSG00000256825, DTWD2, C17orf113, SNX11, FSIP1, AC008764.6, RNA5SP158, PALB2, DHRS12, ZPR1, ACBD7, GPR176-DT, MACO1, CFAP52, LOC124900275, ALKBH4, TMEM91, LINC02418, ADGRA3P1, SULT1A2, SRSF9, NAE1, MED21,
ZNF333, C9, ELMOD2, SPAG1, CNOT10, C2orf72, RPAP1, LINS1, MKNK1, TYSND1, ZNF879, ZNF350, WDR33, COMMD1, HCG9, ZHX2, CUEDC2, BRF2, WWC1, SGK1, TOMM7, MHENCR, USP1, JKAMP, CCL28,
RPS18, AC009133.2, SNORA16A, ENSG00000227236, UBE4B, STOM, MIR4317, CPLX2, RNA5S11, SPECC1L, ENSG00000277460, ENSG00000253852, CDKN2A, ARMC7, CSNK1E, TEFM, TNRC6C, SLC39A13, NT5C, SCMH1, COG5, DPY19L3-DT, NAA80, JARID2, KCTD14,
SNAP29, PFKL, CDK4, CWC22, CDC40, CALD1, HARS1, ERLEC1, B3GLCT, KLHDC8B, ENSG00000228624, AC064801.1, NAB2, ANAPC4, TUT1, ITGB7, SYNCRIP, TRIM29, SCAPER, RPLP2, NCOR1, MTA3, ENSG00000186301, ANKRD36B, ZNF706,
CIC, ASL, ABRAXAS1, ENSG00000232493, CELF1, AC127002.2, ENSG00000255508, ALG3, AC007881.3, FAXDC2, RCAN2, UNC45A, MRPL47, ENGASE, CCDC43, ENSG00000203497, CCDC47, MEPCE, OPA1, GAPVD1, C6orf47, DENND3-AS1, RPL10A, BMS1P4-AGAP5, MIRLET7I,
GNS, MOGAT1, GPATCH2, PHLDB2, CHD8, C17orf75, CDC14A, ENSG00000142539, LINC00680, PREP, SLC26A6, NUBP1, CPS1, BMS1P1, CISD3, EAF2, ADGB-DT, RASGRF1, CAPN5, PPP2R3B, AXIN2, ZPLD2P, LIX1L-AS1, NUDT17, MAGEF1,
NEDD4L, ENSG00000272195, DEPP1, RNU5E-4P, ZNF45, TMEM260, ITGA2, RPS20, RPL21P25, NDUFAB1, CEP83, FNTA, ZMYND12, MAD2L1BP, ZNF589, STOX1, CDCA2, PRKCZ, ENSG00000181222, LOXL1, COA6-AS1, CTNNBIP1, RWDD3, RPL23, NSFL1C,
RPS6KB2, GOLGA8A, PRMT5, XYLB, CCDC181, ATP5F1E, CCDC157, ZC3H12A, ADAMTS7P4, FAM114A2, PHF3, ITPK1, SEC61A2, SNRPF-DT, PACS1, MIR4515, SCAND3-AS1, THAP10, NBR1, PDSS1, RHOQ, ACOX3, OAT, CYP3A43, KIF12,
ZNF699, VGLL4, MSANTD2, AFG1L, BMP2K-DT, CASTOR1, ENSG00000229388, FBLN1, GLB1, LINC02965, HRAS, DNMT1, ILF3, PIK3R1, ENSG00000259347, PPP6R1, TFG, DCTN1, ENSG00000271119, GMFB, AL590867.1, HERC4, AC068987.2, CSGALNACT2, AC064836.3,
SLC8A2, DIP2B, JMJD7, FAM86FP, SUMO2P12, AL353732.1, ARL8B, LINC03143, YOD1, ZNF274, MLF2, WTAP, GOLGA7B-DT, PPM1K-DT, IL5RA, PDIA3, ASIC3, EEF1AKMT2, CCS, ATP5IF1, LOC105370103, MAN2A2, HSP90AB1, AL109945.1, DHX36,
ZCWPW1, APOA5, TANK, SMIM20, RELT, GTF2H2C, FAM20B, TMEM263, TTLL1, SPPL2A, DMAC2, PSD3, LACC1, CFAP276, ATG10, HECTD1, ENSG00000273340, AC002553.1, HSP90B1, UAP1L1, HSPA9, PIM3, GLDC, HSD17B7P2, ENSG00000251461,
ATOX1, NRAS, TASOR2, DALRD3, AC098850.2, SLC25A16, ATAD3C, TRIM46, KIAA1143, WDR31, CEP68, MYG1, HOXB2, ENSG00000276784, ACCS, TMEM132B, TACO1, TYMS, AL353771.1, MBNL3, SLC25A19, PAK4, DEPDC1B, AC091271.1, ACBD5,
MAFF, KIAA1586, COMMD6, FAM131A, PYGB, ENSG00000249673, RRBP1, ENSG00000259943, ENSG00000272657, LOC100419318, HPN, ENSG00000223508, SPPL2B, HAUS4, RWDD2A, EIF2D, ENSG00000130703, MFGE8, TSEN54, SLC19A1, MGAT1, TMEM63A, ANO8, GGA2, PUM1,
KPTN, SPICE1, CFAP57, FBXO21, WASL, DNAJA2, TTC13, SENP5, PRKAR2A-AS1, ENSG00000281126, PBLD, FLVCR1-DT, SEMA3B, SLC25A13, VTA1, TAOK2, PLCB4, INKA2, ZCCHC2, MRRF, MIR4734, SESTD1, SLC9A5, MELTF-AS1, ZNF260,
MBD3, FBXO4, PDE4A, MTERF4, RBM19, AC121761.2, ANLN, SUCLG1, ZNF771, MGAT4B, GLRA1, TMT1B, GLI2, SASH1, C2CD2L, NFATC2, AC005779.2, MDC1, UBXN4, CASP9, IL17RB, PAFAH1B2, CHD9, SLC75A1, BOP1,
UBL7-DT, PRPF39-DT, ARSA, CCZ1P1, TPGS1, PSMA5, LZIC, VPS36, SMIM2-AS1, AL627171.1, PPM1D, IL4R, NMUR1, CT62, ZBTB40, PSMG1, NF1, RNU6-8, FP565171.1, CANT1, ZNF668, RPL35, LINC01270, CORO7-PAM16, DNASE2,
DYNC2LI1, PGBD4, KLF11, PIGF, TTI1, BAZ2A, LINC03014, RUNDC1, SGK3, TRCR1, RPL36AL, NYAP1, MOGAT3, ARGLU1, GNB1, PRC1, ALDH6A1, MLPH, TJP2, BTK, PDCD2, PLLP, ADRA1B, ZNF391, PGAP6,
DLG4, IVNS1ABP, EIF3A, AP004609.3, GLS, NSUN4, LRRC37A3, HEG1, TDRP, RPL13, LOC105370532, SPRYD7, DYNC2I1, AC008440.3, SCMH1-DT, LRP6, SCAI, ALG9, ZNG1E, EXOSC1, RN7SK, NYNRIN, SPDL1, AP2S1, ENSG00000255992,
ZNF860, SRC, RN7SKP114, FRG1CP, ZNF543, TMEM170A, TMEM72-AS1, ALDH3A2, TMUB1, NDUFB5, DPY19L4, AC099786.3, MIDEAS-AS1, EIPR1, ENSG00000251450, HS6ST1, ZNF432, ENSG00000233797, TMEM101, TM7SF3, GOPC, STK24, ATF4, PNPO, TMPRSS5,
FABP5, BSN-DT, SIRAL2, THBS3-AS1, CRLF1, RPLP1, DDX50, SMAD5, AL360270.3, ZNF770, PDS5A, DCUN1D3, CASC9, PDK1, TAF12, BATF3, ENSG00000228432, SNORA14B, PSEN1, AC007656.2, FOXJ3, ENSG00000278400, RCAN2-DT, PUS1, ZNF555,
SLC37A3, ENSG00000235354, BLM, AKAP2, H3C12, ENSG00000266302, PIK3IP1, RAB3IL1, NTMT1, ENSG00000272273, AL359915.1, SEC31A, DUSP18, PLCG1, TMEM18, SURF4, DGCR6L, PPME1, HOXA10-HOXA9, FAM229B, ENSG00000224086, CDKL3, CLN6, CLDN16, PDPR2P,
INKA1, TENT4A, LINC01011, GRIN3B, CSNK2B, LOC100505942, RMP24, CEP57, MYBL2, AC017100.1, DNAAF1, FAM133B, PRCD, ZNF570, PLOD1, EPHA1, MED30, CDK11A, PTGR1, DGAT1, P4HA2, AL139120.1, FAM120A, ENSG00000272259, VEGFA,
SLC39A6, IL13RA1, SLC7A8, LOC124901355, SFT2D3, UTP6, TLE5, CFAP54, RPS10-NUDT3, TRIM50, ISLR2, ENSG00000227482, LIMD1, SBNO2, KIAA0319, DIXDC1, LOC105371062, INPP5F, RMDN3, ZBBX, BTF3L4, ATP9B, GDPD1, ZNF410, CCDC88C,
CPT2, FAM86C2P, MAPK8, PLPP3, ENSG00000227036, C12orf43, TMEM192, PGM3, KALRN, RPL27A, DGLUCY, FARP1, GADD45B, FGF18, MEX3A, ZNF627, TPM1, SYCE3, ASPSCR1, MTMR9LP, FMC1-LUC7L2, C5AR1, AC100778.3, LINC02454, AC092720.1,
FUCA2, SNAP25-AS1, MTCO3P47, POLG-DT, LENG8-AS1, ENSG00000228293, GINS2, NSMF, PPID, LARS2, CCDC192, ENSG00000232065, LSG1, SGMS1, LOC124907890, BCL2L1, DTNA, MPC2, POLK, SNRPA1, PSMB10, RNU7-27P, ZNF331, PLGRKT, MRPS22,
ZNF816-ZNF321P, MIR7155, ALG13, TTLL12, POM121L2, TRNAU1AP, FBXO30, EPHA3, GDAP1, ENSG00000278077, SRSF1, BRCC3, SPATA22, UFM1, CLIC1, ELP4, SNHG8, AL136301.1, DDX59-AS1, TRIO, MIX23, SEC63, UBTF, CEP131, PRORSD1P,
ITGB3, FLYWCH2, HTR7P1, AL139384.2, ZCCHC9, AL031275.1, AC011468.5, NR1I3, HMG20B, FAM13B, ENSG00000237945, ASGR1, EPS8L2, MYO1B, SEC23A, WNK2, ASTN2, PDCL, TAF9, ISM1, ENSG00000283563, RN7SL160P, ABHD16A, CT75, AFG2A,
TOR4A, IPPK, TELO2, AC005280.1, API5, AUTS2, PLPP5, IL6ST-DT, NOS3, DNM1P46, NQO2, DENND4B, SSB, LRRC42, PTGES3L, RBM27-POU4F3, MPHOSPH9, TBX6, RPL23AP21, NOP16, RPE, LIG1, ENSG00000267570, NCMAP, PROS1,
GON4L, ANKLE2, ITGB5, FBXL5, RAPGEFL1, RPL31, MEMO1, GFER, TMEM120A, KLHL27, MRGBP, TTC3, TAF3, H3C4, ENSG00000258658, MOCS1, TGFBRAP1, ROBO4, SNRPD3, DIS3L2, KRT8, USP15, CCDC51, SLC9B1, MAZ,
CERK, LOC124900291, B4GALT4, SSR3, EEF1A1P23, C6orf52, ENSG00000259353, LINC00112, TRAPPC12, CLN8, SHB, GATA6-AS1, SZRD1, AC016773.1, COPZ1, C2CD3, C18orf32, ANKMY1, STAG2, MED31, VAMP2, IRAG1-AS1, UPF3A, EZR-AS1, IGF2R,
TIMMDC1, ENSG00000266501, SLC44A1, ENSG00000257355, ENSG00000229862, POLDIP2, DRG2, SEH1L, SKIL, CLCN7, ST20-MTHFS, MTMR14, CRTC2, MAPK6-DT, WIPF2, EVI5, USP11, ZNF84-DT, FAM86EP, RNU6-92P, ENSG00000196951, ARPC1A, ALDH3B1, MGAT4A, NUCLEOLIN,
MAPK1IP1L, ENSG00000276087, ACP2, NDUFS3, INTS5, BMP2K, TMLHE, PTPRG, CEP83-DT, MXD4, C2orf15, SDHAP3, C14orf93, PDXP, SMTN, AC012506.2, SNRNP70, OTUB2, RMP64, TBCEL, FBXO6, C1QL4, RAPGEF1, TUBA3FP, HOMER2,
ENOX2, AC134043.2, ZNF778-DT, SLC37A4, AL161729.1, ZNF280B, PXYLP1, DNAJB5, SPRYD3, DTX3L, NPM1, EDC4, ELL2, ZMPSTE24, TAF15, HNRNPLL, MAFB, RETREG2, TCAIM, ENSG00000272277, SP140L, PIF1, MAP3K13, RNU5F-1, WDR53,
OCIAD1, ENSG00000258457, SPTBN4, TXNDC9, CES1, ANXA2R-AS1, FST, KHNYN, LINC01101, DUSP3, GDI2, RMND5B, NAA60, AL353747.2, CIRBP-AS1, SCYL2, FKBP14, MIR194-2HG, AL449266.1, SS18L2, ENSG00000268186, RPN2, AL133346.1, ARHGAP1, RWDD4,
NUDT6, SAMD15, ZNF582, DFFA, EEF1G, PRKAG2, DNAJC4, NMT1, ENSG00000259826, ZNF202, ZNF140, ENSG00000256861, CYBC1, CSMD3, UBALD1, CSRP1-AS1, PPP2R5B, HIGD2B, VILL, ENSG00000237637, CDK13, FRAT2, YJU2B, AC051619.8, GMEB2,
CZIB-DT, EVA1A, RIC1, ENSG00000276089, GCH1, RPL13A, PDCD10, TP53I3, SNAPIN, ENSG00000279491, RN7SL1, LITATS1, TINCR, FAM151B, CEACAM7, ENSG00000230641, HACD1, CCDC102A, TNPO1, MYH9-DT, DIAPH1, SMG5, ZNF256, MIR1538, ANGPTL8,
SEC62, CARMIL1, THUMPD3, ENSG00000260281, NUDT4, URI1, KRABD2, ARFGAP3, GNG4, BBS5, ENSG00000226747, COA6, ACTR3B, MCTP2, FAT1, SLC2A8, ANKRD13D, FAM135A, PCGF3, AL445685.1, CTTN, ENSG00000233058, SNRPD1, AC012358.3, PHF1,
ARHGEF7-AS2, TMEM220, ALDH9A1, PLIN2, MATCAP2, RPS29, KLHL11, RNF145, LCIIAR, CT70, FIRRE, STEAP2, CYP2E1, BCRP2, KIF23, SLC45A4, SNORA80B, AC007663.3, DUT-AS1, GLRX3, B4GALT3, SPIN4, METTL17, TRAPPC10, MIR100HG,
NUP214, SORD, TTC39A-AS1, AKR1C3, ECE2, ENSG00000253720, NOB1, MCRIP2, CALB1, DMTF1, FAM171A2, LOC107984851, GSTK1, NFATC3, APEX1, ZNF92, ENSG00000197582, MMS19, TMEM214, NAV2, ADH5, ARL15, CTDSP1, BANF1, SCN4A,
HCG27, MFF-DT, GFI1B, ITIH1, AC012306.2, KBTBD4, AP001437.1, NABP2, DCAF16, SLC39A3, ENSG00000228201, MSH3, MACROH2A1, TMEM263-DT, PAXBP1, LEPR, VGF, LOC101928796, ENSG00000235924, CHMP2A, ZNF773, ZC3HAV1, TOMM6, MYL6B, ZNF607,
PIGZ, PJA2, SPIN3, TTC31, BPNT1, SPG21, IDH3A, ZSCAN25, HCN1, BLVRA, PNPLA7, PSMD14, KLHDC1, AC100778.2, TYW5, HAPSTR1, BAIAP2L1, ENSG00000272502, VOPP1, SPAST, MASTL, SLX4, SLC35F5, WHRN, HGFAC,
AC009097.4, FAM120B, S100A2, TAP2, CBX3, B3GALT6, UTP4, PPM1H, NFYC, OLFM3, ENSG00000255136, ZNF781, SRI, SLC9A8, ENSG00000215790, GALNT2, COMMD2, ARPC5L, BLTP3B-DT, ZNF619, LACTB2-AS1, PDGFRB, C19orf47, BCAS4, ZCCHC7,
RASIP1, TOB2, YJU2, EGFR-AS1, DMTF1-AS1, PDGFA, SH2D4A, CIDECP1, COBLL1, DDX11L5, GEM, PSME1, ATP2C1, CCDC14, NTHL1, TMEM168, PTPN18, TRIM8, DDAH1, SHISA5, SPACA6, NAB1, CPLANE1, ENSG00000255517, RPL22,
RFC5, RPS23, ZC3H6, COX16, ZNF10, RIOX2, TSN, ART4, ZNF3, TRIP4, FABP1, NMBR, LOC100652758, TAF1B, HOXB5, ENSG00000276141, ZCCHC18, RPL21P43, AC073896.4, AC090229.1, CAST, PTK2B, ENSG00000265758, PLEKHA3, RNASEH2A,
CFL1, SCYL3, AC244453.2, AC135178.4, FAM171A1, XIAP, DICER1, ERCC1, BCKDHA, SNX25, BCAS3, ABAT, FPGT-TNNI3K, ATP1A1, ACVR1, OXLD1, UTS2B, AAR2, COA7, CHTF8, ENSG00000279877, SANBR, RBM39, CCZ1, MRPS5,
SLC35H1, ANXA4, XPO6, ZSCAN32, NOTCH2P1, RLN1, UBQLN1, TLE1-DT, KPNB1-DT, HOXA6, ENSG00000248587, FAM161B, DYSF, SYT17, HSPB9, MSANTD2-AS1, HSD17B8, AC005342.1, RIPK1, RAB14, TRIP10, DRAP1, SMCO4, DIS3L-AS1, ENSG00000180015,
PRLHR, LRRC49, MARCHF5, POLR2J, SH3PXD2B, CFB, MTFMT, DLGAP4, ZNF334, AC013726.1, ALDH4A1, UQCC1, ENSG00000238045, ENSG00000270316, PHLPP2, ARRDC3, PITRM1, TMEM221, ARFIP1, TNS2-AS1, YPEL2, MFSD12, LARP1B, ANKRD37, GTF2IP4,
AC130343.2, AC099313.1, B4GALT2, MCEE, ENSG00000238287, ENSG00000271888, SNRNP40, MTRF1L, ISYNA1, KPNB1, FBXO34-AS1, XAB2, STXBP5L, ENSG00000230501, ZNF875, ZNF395, WDR26, LOC105372480, TSC22D1, AL049796.1, ENSG00000223653, TOM1, CPE, ATP5MC1, ARHGAP23

Factor: ZNF48 (zinc finger protein 48)
